Organism: Homo sapiens
Source: ChEA3 tissue library, hematopoietic
Content: genes co-expressed with the factor in samples of this tissue

Co-expressed genes (300):
RAB9B, CCDC184, OR13D1, BTNL2, RPS12P20, COX6CP16, RP11-182I10.1, ANAPC1, GLYATL1P4, ZNF638, CCDC144A, RP11-457K10.2, STYK1, OR3D1P, ARL17B, CTD-2012J19.1, RP11-214N15.5, OTUB2, NUDT3, TGFBRAP1, TTR, RP11-492O8.1, SMIM11P1, AC090283.3, MTND1P33,
PRKAB1, OR2M1P, RP11-524C21.1, SUMO2P13, PGBD4P4, CTD-2323K18.2, ZNF232, NR3C2, KRT8P13, RP11-213G2.5, CTB-51E13.1, RP11-397E7.2, RRM2B, RPL7AP26, RP5-836E8.1, OR2M5, MORF4L2P1, ZBTB8A, SLF2, MORC3, SUMO2P8, ZSWIM5P1, PHB1P19, AC011742.3, LETM2,
INTS8, PFN1P2, RP11-89K10.2, RP11-750I4.2, ARF1P3, SRSF6, PRKAG2, RP11-453N3.7, ZNF548, RANP2, ESF1, LCOR, CLDN22, ZNF583, IFIT1P1, PPP2R2B, VN1R12P, RARS1P1, RP11-492I2.1, CACNA1S, TULP2, LGALS9B, MAP2K6, DDX24, SLC10A1,
HACD1, EGFEM1P, TDRD7, WDR27, AASS, CHMP2B, KIF13A, BBS4, AC073069.2, RP11-708J19.3, ARHGEF6, TSLIG2, MRPS14, RNF4, KAT6A, IGHV3-71, CTD-2008O4.1, AC007000.10, RP5-937E21.8, AP004289.2, RP11-1094M14.7, MYRIP, SYCP2, TTBK2, CYB5D1,
OR8U8, CCDC162P, NOP56P3, RP4-631H13.6, C1QBPP1, GPR75, DBT, AC083899.3, EEF1A1P3, CTD-2593A12.4, ZNF546, IL18R1, TRBV6-6, ST13P21, PLA2G12A, JAKMIP2, NCOR1, BNIP3P9, SARM1, GPATCH1, SYNE1, SPCS2P3, CLCN1, B4GALT4, ZNF322,
RP11-569A2.2, CR2, GPRASP1, MOV10, TTPAL, LONP2, RP11-176H8.3, RNF13, ALDH6A1, LIPE, BATF3, RP13-461N9.2, CCDC175, RP11-40C6.2, TTC19, DDX10, ENOSF1, LEKR1, NPM1P38, GLYATL1, BNIP3P42, PHC1P1, ATXN7L1, RAD51L3-RFFL, KRT18P25,
CCDC47, RP11-404O13.4, UST, ELOVL7, ZNF235, ST13P20, RPL23AP19, RP11-259P6.3, RP11-342F17.1, AC104306.1, RP11-488C13.1, RP5-1073F15.1, PHB1P11, ANKDD1A, TRIM33, AC079767.3, COQ10B, ZNF500, RPL23AP16, NSUN7, WASH4P, MISP, RP3-468K18.6, AMACR, PIAS2,
TIPIN, CTC-429C10.7, RPS5P7, RP11-644F5.15, RPL29P12, RP11-530A18.1, ACTG1P3, TPRKBP2, TMTC1, TBC1D24, ZNF626, CARNMT1, GOLGA6L6, RP11-278J20.2, HMGA2, C3orf70, GSTT1, FAM197Y2, THAP2, SLCO3A1, LRRD1, UBE2Q2P2, KB-1582A10.1, HTR3B, RPL12P39,
CFTR, PLCB4, RP11-771F20.1, ERV3-1, RPL21P123, ARHGEF35, RP11-43D4.2, SPMIP3, FAM197Y8, IFNL3P1, DDX3Y, FAM91A1, SULT2A1, TERF1P3, KRR1, FKBP3, TXNRD3, PHC3, SPESP1, TRIP6, EGLN1, FBXO46, GOLGA6L22, SMIM31, PRR16,
PAEP, LEPROT, ZC3H10, ASH1L, RPS6P8, RPS15AP1, MYT1L, KRT18P62, BNIP3P1, MRPS28, DNM1P51, RGS13, LIG1, ALDH8A1, PLPBP, PHKG2, JHY, PTCD1, C14orf39, RP11-435O11.5, RP11-553N16.1, AC090960.1, ADSS1, PAK5, CLBA1,
RPL12P13, SAA2, PSMA3, RIMKLBP2, RP11-231P20.2, RBBP6, RP3-468K18.7, NYNRIN, RP11-104D3.2, E2F3P2, EBPL, RPL29P19, YWHAQP5, CTD-3006G17.2, VWA5B1, PHGR1, KCNMB2, ATP5PBP3, DMAP1, POLD3, RP11-7F18.1, ZBTB8OSP1, KIAA1217, RPL35AP33, RP11-15J10.8,
CA6, MGA, PSMA2P2, LDHAL6CP, FLJ42102, HOOK3, TERF1P4, CALCB, OTOG, MAGI2, CTC-454I21.3, FBXO16, RPS3AP32, AGBL1, SETX, IL17RD, RP11-665C16.1, RAB29, RP11-60E8.4, PSMC1P8, RP11-3L10.3, GNPAT, ZDHHC13, GEMIN2, AP002884.2

Transcription factor: ZNF180 (zinc finger protein 180)
